Organism: Homo sapiens
Source: Enrichr library Rummagene signatures
Set type: gene sets mined from supplementary tables of open-access papers
Resource: https://rummagene.com/

Labelled down (91):
ACOT1 ACOT2 ANPEP APC B4GALNT2 BAMBI BHLHE41 BORCS7 BUB1B C1D CCDC146 CCDC149 CCDC15 CHURC1-FNTB COX15 CYB5D1 DDAH1 DNASE1L2 DUSP3 E2F5 EEF2KMT EIF2A ENTREP2 ETHE1 EVA1A
FADS1 FAM3C FAM86B1 FAM86B2 FBXL13 FNTB GCOM1 GLMN GNB4 GTF2A2 IDH1 JMJD7-PLA2G4B KCNB1 KIF4A KIF4B KTI12 MAIP1 MSANTD3-TMEFF1 MTAP MYZAP NEK2 NOTCH4 NR6A1 NRBF2 PCDHGB7
PGRMC2 PLA2G4B POLR2M POLR3K PPARGC1B RAB23 RAB5C RIMBP3 RIMBP3B RIMBP3C RUMY1 RUMY2 RUMY3 RUMY4 SCHIP1 SCNN1A SERPINE1 SH3PXD2B STK32B STMN1 SYBU THOC3 TMEFF1 TMEM250 TPD52
TREX1 TSKU TTYH2 TUT1 UGT1A10 UGT1A7 UGT1A8 UGT1A9 UTP14A UTP14C VAMP3 WDR97 YWHAH ZBTB14 ZNF185 ZNF25

Set: PMC7199404-JVI.00113-20-s0002.xlsx-JVItableS2-TABLE S2 Related To FIG 4A List Of mRNAs Down Regulated By si-NRAV Vs Si-Control Group In A549 Cells
Study: PMC7199404
